# tubulin binding (GO:0015631)

Organism: Caenorhabditis elegans
Source: WormEnrichr library GO Molecular Function AutoRIF
Set type: genes linked to the term through PubMed papers that mention both

Genes (50):
spd-2, map-2, dlk-1, zen-4, hsp-16.2, tbb-4, hsp-60, txdc-9, mec-12, mec-7, spd-5, pgl-1, che-12, slo-1, pos-1, cct-7, C56E6.2, exc-6, rme-2, skn-1, let-99, szy-20, tba-5, cct-1, lrp-1,
vit-2, sbp-1, pgp-1, gld-1, gpa-11, pdi-3, unc-33, mex-1, egl-30, spe-26, txl-1, zyg-9, nos-2, zyg-1, vit-6, ptrn-1, cct-5, unc-75, nex-1, par-3, ben-1, tub-1, lat-1, ptl-1, ugt-22
